microRNA set: cellular protein metabolic process
Species: Mus musculus
Database: miEAA, miRPathDB GO Biological process mature

microRNAs (9):
mmu-miR-3080-3p, mmu-miR-1936, mmu-miR-1191b-3p, mmu-miR-34b-3p, mmu-miR-532-5p, mmu-miR-1960, mmu-miR-206-3p, mmu-miR-501-5p, mmu-miR-7650-3p
